Organism: Rattus norvegicus
Source: Alliance of Genome Resources disease annotations
Evidence codes: IEA electronic annotation

Associated genes (1):
- Alg8 (ALG8, alpha-1,3-glucosyltransferase): implicated via orthology, IEA based on ALG8 (Hsa)

Disease: polycystic liver disease 3
A liver disease characterized by the development of multiple liver cysts that usually becomes apparent in adulthood that has material basis in heterozygous mutation in the ALG8 gene on chromosome 11q14.
Identifier: DOID:0060976
Synonyms: PCLD3; polycystic liver disease 3 with or without kidney cysts
Parent terms: is a polycystic liver disease
